Organism: Mus musculus
Source: miEAA, miRTarBase mature

microRNAs (19):
mmu-miR-511-3p mmu-miR-362-3p mmu-miR-669f-3p mmu-miR-466m-3p mmu-miR-466i-5p mmu-miR-466k mmu-miR-467f mmu-miR-466l-5p mmu-miR-329-3p mmu-miR-466p-5p mmu-miR-669m-3p mmu-miR-466a-5p mmu-miR-466e-5p mmu-miR-466d-5p mmu-miR-466o-3p mmu-miR-1187 mmu-miR-466i-3p mmu-miR-466f-3p mmu-miR-1198-5p

microRNA set: Rabgap1
